Organism: Danio rerio
Source: Alliance of Genome Resources disease annotations
Evidence codes: IEA electronic annotation

Associated genes (2):
- atp2b1a (ATPase plasma membrane Ca2+ transporting 1a): implicated via orthology, IEA based on ATP2B1 (Hsa)
- atp2b1b (ATPase plasma membrane Ca2+ transporting 1b): implicated via orthology, IEA based on ATP2B1 (Hsa)

Disease: autosomal dominant intellectual developmental disorder 66
An autosomal dominant intellectual developmental disorder characterized by global developmental delay with mildly to moderately impaired intellectual development and mild speech delay that has material basis in heterozygous mutation in the ATP2B1 gene on chromosome 12q21.
Identifier: DOID:0061039
Synonyms: ATP2B1-RELATED DISORDER; autosomal dominant mental retardation 66; MRD66
Parent terms: is a autosomal dominant intellectual developmental disorder
